# macroautophagy

Organism: Candida albicans SC5314
Source: Gene Ontology annotations
Aspect: biological process
Evidence codes: IBA biological aspect of ancestor; IEA electronic annotation

The autophagic process that proceeds via the formation of an autophagosome.

Genes annotated directly: acts upstream of or within, IEA (8):
ATG12 ATG15 ATG9 AUT7 CAALFM_C100860WA CAALFM_C112150CA CAALFM_C405350WA CAALFM_CR03220CA

Genes annotated directly: involved in, IBA (4):
- CAALFM_C210170CA (uncharacterized protein)
- VPS13 (membrane morphogenesis protein)
- VPS41 (Vps41p)
- VTI1 (v-SNARE protein)

Further genes annotated to more specific terms (32):
- APG7 (Apg7p)
- ATG1 (serine/threonine protein kinase)
- ATG11
- ATG13
- ATG17
- ATG18
- ATG5
- CAALFM_C103330CA (uncharacterized protein)
- CAALFM_C201310WA (uncharacterized protein)
- CAALFM_C210470CA (uncharacterized protein)
- CAALFM_C302930WA (uncharacterized protein)
- CAALFM_C402670WA (beclin 1)
- CAALFM_C402950CA (uncharacterized protein)
- CAALFM_C403810WA (uncharacterized protein)
- CAALFM_C405620CA (uncharacterized protein)
- CAALFM_CR06520CA (Rab family GTPase)
- CDC48 (AAA family ATPase)
- MCP1
- MEC1 (protein kinase)
- OBPA (oxysterol-binding protein related protein)
- OSH2
- OSH3 (oxysterol-binding protein related protein)
- RAD53 (serine/threonine/tyrosine protein kinase)
- SHP1 (protein phosphatase regulator)
- SNX4 (Snx4p)
- SPO72 (Spo72p)
- VAC8 (protein anchor)
- VAM6
- VPS15 (ubiquitin-binding serine/threonine protein kinase)
- VPS34 (phosphatidylinositol 3-kinase)
- YPT1 (Rab family GTPase)
- YPT53 (Rab family GTPase)

Identifier: GO:0016236
Parent terms: is a autophagy
Child terms with annotated genes: mitophagy (14); pexophagy (9); ribophagy (1); aggrephagy (2); nucleophagy (20); reticulophagy (8); glycophagy (7); autophagosome maturation (4); autophagosome organization (28)
